# BL5015 (RBM34)

Organism: Homo sapiens
Source: Harmonizome dataset NURSA Protein Complexes
Set type: protein complex
Association: protein-protein complex associations by identification of protein in complex recovered using IP-MS
Measurement: protein complex by immuno-precipitation followed by mass spectrometry

Genes (36):
CWF19L2, EEF1G, EHBP1, EMSY, EPM2A, FOXQ1, HNRNPU, HSP90AB1, HSPA1B, HSPA5, HSPA6, HSPA8, KDM1A, KIF11, KLC3, KLHL11, KLHL38, LRRIQ1, MAP4K4, NDRG1, PCBP1, PCBP2, PDE10A, RBM34, RFC2,
RUVBL2, SMARCE1, TF, TOP2A, TUBA1C, TUBA3E, TUBB, TUBB2A, TUBB4B, TUBB6, WDR19
